cerebellar cortex structural organization
Homo sapiens, Harmonizome dataset GO Biological Process Annotations

The process that contributes to the act of creating the structural organization of the cerebellar cortex. This process pertains to the physical shaping of a rudimentary structure. The cerebellar cortex is a thin mantle of gray matter that covers the surface of each cerebral hemisphere. It has a characteristic morphology with convolutions (gyri) and crevices (sulci) that have specific functions. Six layers of nerve cells and the nerve pathways that connect them comprise the cerebellar cortex. Together, these regions are responsible for the processes of conscious thought, perception, emotion and memory as well as advanced motor function. (Gene Ontology, GO_0021698)

Link: http://amigo.geneontology.org/amigo/term/GO:0021698
Set type: biological process
Association: gene-biological process associations from curated gene annotations
Measurement: association by literature curation

Genes (1):
USP9X
